Organism: Danio rerio
Source: Alliance of Genome Resources disease annotations
Evidence codes: IEA electronic annotation; TAS traceable author statement

Associated genes (10):
- bmp4 (bone morphogenetic protein 4): marker via orthology, IEA based on BMP4 (Hsa)
- eif4ebp1 (eukaryotic translation initiation factor 4E binding protein 1): implicated via orthology, IEA based on Eif4ebp1 (Rno)
- flna (filamin A, alpha (actin binding protein 280)): marker via orthology, IEA based on FLNA (Hsa)
- mmp9 (matrix metallopeptidase 9): marker via orthology, IEA based on MMP9 (Hsa)
- mtor (mechanistic target of rapamycin kinase): implicated via orthology, IEA based on Mtor (Rno)
- rheb (Ras homolog, mTORC1 binding): implicated via orthology, IEA based on Rheb (Dme)
- rhebl1 (Ras homolog, mTORC1 binding like 1): implicated via orthology, IEA based on Rheb (Dme)
- tsc1a (TSC complex subunit 1a): implicated via orthology, IEA based on TSC1 (Hsa); IEA based on TSC1 (Hsa), Tsc1 (Mmu)
- tsc1b (TSC complex subunit 1b): implicated via orthology, IEA based on TSC1 (Hsa); IEA based on TSC1 (Hsa), Tsc1 (Mmu)
- tsc2 (TSC complex subunit 2): implicated, TAS (vu242) PMID:20959633; TAS (vu242) PMID:31932427; TAS (vu242) PMID:30684511 | marker via orthology, IEA based on TSC2 (Hsa) | implicated via orthology, IEA based on TSC2 (Hsa), Tsc2 (Mmu), gig (Dme)

Further genes annotated to more specific terms (2):
- ifng1 (interferon gamma 1)
- ifng1r (interferon gamma related)

Disease: tuberous sclerosis
A hamartoma syndrome that is characterized by the growth of numerous noncancerous tumors in many parts of the body.
Identifier: DOID:13515
Synonyms: adenoma sebaceum; Bourneville's Disease; Bourneville's Syndrome; Bourneville disease; Bourneville phacomatosis; Bourneville phakomatosis
Parent terms: is a autosomal dominant disease; is a hamartoma syndrome; is a Multiple Primary Neoplasms; is a Nervous System Heredodegenerative Disorders; is a Neurocutaneous Syndromes; is a Malformations of Cortical Development, Group I; is a Hereditary Neoplastic Syndromes
Child terms with annotated genes: tuberous sclerosis 1 (2); tuberous sclerosis 2 (3)
